Heterotrimeric G-protein signaling pathway-Gq alpha and Go alpha mediated pathway
Rattus norvegicus, PANTHER Pathway, Enrichment Map gene sets

Identifier: P00027
Note: members projected from human orthologs

Genes (81):
- Adora1 (adenosine A1 receptor)
- Grm7 (glutamate metabotropic receptor 7)
- Cltb (clathrin, light chain B)
- Gng8 (G protein subunit gamma 8)
- Sstr5 (somatostatin receptor 5)
- Chrm2 (cholinergic receptor, muscarinic 2)
- Gng7 (G protein subunit gamma 7)
- Gna11 (G protein subunit alpha 11)
- Gnb4 (G protein subunit beta 4)
- Dnajc27 (DnaJ heat shock protein family (Hsp40) member C27)
- Plcb4 (phospholipase C, beta 4)
- Bdkrb1 (bradykinin receptor B1)
- Gnb1 (G protein subunit beta 1)
- Grm2 (glutamate metabotropic receptor 2)
- Itpr2 (inositol 1,4,5-trisphosphate receptor, type 2)
- Gnrhr (gonadotropin releasing hormone receptor)
- Sstr2 (somatostatin receptor 2)
- Rasgrp2 (RAS guanyl releasing protein 2)
- Cltc (clathrin heavy chain)
- Sstr4 (somatostatin receptor 4)
- Drd2 (dopamine receptor D2)
- Prkce (protein kinase C, epsilon)
- Grm8 (glutamate metabotropic receptor 8)
- Chrm4 (cholinergic receptor, muscarinic 4)
- Gngt2 (G protein subunit gamma transducin 2)
- Chrm1 (cholinergic receptor, muscarinic 1)
- Grm6 (glutamate metabotropic receptor 6)
- Rap1b (RAP1B, member of RAS oncogene family)
- Gng3 (G protein subunit gamma 3)
- Cacna1a (calcium voltage-gated channel subunit alpha1 A)
- Gng13 (G protein subunit gamma 13)
- Prkcb (protein kinase C, beta)
- Oprm1 (opioid receptor, mu 1)
- Gng5 (G protein subunit gamma 5)
- Bdkrb2 (bradykinin receptor B2)
- Chrm5 (cholinergic receptor, muscarinic 5)
- Oprk1 (opioid receptor, kappa 1)
- Sstr1 (somatostatin receptor 1)
- Itpr1 (inositol 1,4,5-trisphosphate receptor, type 1)
- Prkcd (protein kinase C, delta)
- Rap1gap (Rap1 GTPase-activating protein)
- Plcb3 (phospholipase C beta 3)
- Cacna1b (calcium voltage-gated channel subunit alpha1 B)
- Rasgrp4 (RAS guanyl releasing protein 4)
- Gng12 (G protein subunit gamma 12)
- Gng10 (G protein subunit gamma 10)
- Sstr3 (somatostatin receptor 3)
- Plcb2 (phospholipase C, beta 2)
- Plcb1 (phospholipase C beta 1)
- Chrm3 (cholinergic receptor, muscarinic 3)
- Gnaq (G protein subunit alpha q)
- Grm4 (glutamate metabotropic receptor 4)
- Gna14 (G protein subunit alpha 14)
- Gngt1 (G protein subunit gamma transducin 1)
- Grm5 (glutamate metabotropic receptor 5)
- Gnao1 (G protein subunit alpha o1)
- Cacna1e (calcium voltage-gated channel subunit alpha1 E)
- Oprd1 (opioid receptor, delta 1)
- Rasgrp1 (RAS guanyl releasing protein 1)
- Oprl1 (opioid related nociceptin receptor 1)
- Rap1a (RAP1A, member of RAS oncogene family)
- Adora2a (adenosine A2a receptor)
- Prkci (protein kinase C, iota)
- Itpr3 (inositol 1,4,5-trisphosphate receptor, type 3)
- Arhgef1 (Rho guanine nucleotide exchange factor 1)
- Gpr45 (G protein-coupled receptor 45)
- Clta (clathrin, light chain A)
- Grm1 (glutamate metabotropic receptor 1)
- Prkcg (protein kinase C, gamma)
- Adora2b (adenosine A2B receptor)
- Prkch (protein kinase C, eta)
- Rasgrp3 (RAS guanyl releasing protein 3)
- Drd4 (dopamine receptor D4)
- Drd5 (dopamine receptor D5)
- Rhoa (ras homolog family member A)
- Prkcz (protein kinase C, zeta)
- Gnb2 (G protein subunit beta 2)
- Drd1 (dopamine receptor D1)
- Gnb3 (G protein subunit beta 3)
- Prkca (protein kinase C, alpha)
- Prkcq (protein kinase C, theta)
